Organism: Homo sapiens
Source: miEAA, NPInter mature

microRNAs (4):
hsa-miR-141-3p, hsa-miR-200a-3p, hsa-miR-21-3p, hsa-miR-4310

microRNA set: CXCL5
